abnormally localised multiciliated cell
Xenopus laevis, Xenbase phenotype annotations

An abnormally localised multiciliated cell.

Identifier: XPO:0127364
Synonyms: abnormal position of multiciliated cell

Genes whose perturbation gives this phenotype (2):
- dsp.S (desmoplakin S homeolog): morpholino injection PMID:30935896; mRNA injection PMID:30935896
- dsp.L (desmoplakin L homeolog): morpholino injection PMID:30935896; mRNA injection PMID:30935896
